ETV6 (ETS variant transcription factor 6) (part 1 of 2)
Homo sapiens, TFLink, small- and large-scale evidence

Targets (5802):
AAAS, AAK1, AAMDC, AAR2, AARS2, AARSD1, ABCA3, ABCA4, ABCA6, ABCA7, ABCB8, ABCB9, ABCD2, ABCD4, ABCE1, ABCF1, ABHD12, ABHD13, ABHD18, ABHD3, ABHD6, ABI1, ABI2, ABI3, ABL1,
ABLIM1, ABR, ABRACL, ABT1, ACAA1, ACADM, ACAP2, ACAP3, ACBD3, ACBD5, ACBD6, ACCS, ACHE, ACKR3, ACLY, ACOT13, ACOT7, ACOT9, ACOX1, ACOXL, ACP2, ACP6, ACRBP, ACSBG2, ACSF3,
ACSL5, ACSS1, ACTA2, ACTB, ACTMAP, ACTR1B, ACTR2, ACTR3, ACTR3C, ACTR8, ACTRT3, ACVR1, ACVR2A, ACVRL1, ACY3, ACYP1, ACYP2, ADA2, ADAM10, ADAM17, ADAM19, ADAM22, ADAM28, ADAMTS3, ADAMTS4,
ADAMTS9, ADAP1, ADAP2, ADAR, ADARB2, ADAT1, ADAT2, ADAT3, ADCY7, ADD3, ADGRD1, ADGRE3, ADGRE5, ADGRG1, ADGRG3, ADGRG5, ADHFE1, ADNP, ADO, ADORA2A, ADORA3, ADPRHL1, ADPRM, ADPRS, ADRB1,
ADRM1, ADSL, AFF1, AFF3, AFG1L, AGBL2, AGBL5, AGFG2, AGGF1, AGK, AGO2, AGO3, AGPAT2, AGPAT4, AGPAT5, AGTPBP1, AGTRAP, AHCYL1, AHCYL2, AHI1, AHNAK, AHSA1, AIDA, AIF1, AIFM1,
AIM2, AIMP1, AJUBA, AK3, AK6, AKAP10, AKAP13, AKAP3, AKAP5, AKAP7, AKIRIN2, AKNA, AKR1A1, AKR1B15, AKR1D1, ALAD, ALCAM, ALDH1A2, ALDH1B1, ALDH2, ALDH3B1, ALDH5A1, ALDOA, ALG1, ALG10,
ALG10B, ALG1L2, ALG3, ALG5, ALG9, ALKBH2, ALKBH3, ALKBH4, ALKBH5, ALKBH6, ALKBH7, ALOX5, ALOX5AP, ALPK1, ALYREF, AMACR, AMBRA1, AMD1, AMDHD2, AMIGO2, AMN1, AMPD2, AMPD3, AMZ2, ANAPC1,
ANAPC10, ANAPC16, ANAPC2, ANAPC5, ANG, ANGEL1, ANGEL2, ANGPTL6, ANK2, ANKAR, ANKFY1, ANKH, ANKIB1, ANKLE2, ANKMY1, ANKRD11, ANKRD12, ANKRD13A, ANKRD13D, ANKRD17, ANKRD23, ANKRD24, ANKRD26, ANKRD33B, ANKRD37,
ANKRD40, ANKRD42, ANKRD44, ANKRD46, ANKRD63, ANKRD65, ANKS1A, ANKS1B, ANKUB1, ANO5, ANO6, ANO8, ANP32E, ANTKMT, ANTXR2, ANXA11, ANXA2, ANXA2R, ANXA4, ANXA6, ANXA9, AOAH, AOPEP, AP1AR, AP1B1,
AP1G1, AP1M1, AP1S1, AP1S2, AP1S3, AP2A2, AP2B1, AP3B1, AP3B2, AP3M2, AP3S1, AP3S2, AP4B1, AP4E1, AP4M1, AP5M1, AP5Z1, APAF1, APBA3, APBB1, APBB2, APBB3, APCDD1L, APELA, APEX1,
APEX2, APH1A, API5, APMAP, APOBEC2, APOBEC3B, APOBEC3C, APOBEC3D, APOBEC3H, APOBR, APOL3, APOL4, APOL6, APOLD1, APOM, APOO, APP, APPBP2, APPL2, APRT, AQP6, AQR, ARAP1, ARAP2, ARAP3,
AREL1, ARF1, ARF3, ARF4, ARF6, ARFGEF2, ARFIP1, ARFIP2, ARFRP1, ARGLU1, ARHGAP1, ARHGAP11B, ARHGAP12, ARHGAP15, ARHGAP18, ARHGAP21, ARHGAP22, ARHGAP24, ARHGAP25, ARHGAP26, ARHGAP27, ARHGAP30, ARHGAP31, ARHGAP4, ARHGAP42,
ARHGAP45, ARHGAP5, ARHGAP9, ARHGDIA, ARHGDIB, ARHGEF1, ARHGEF12, ARHGEF16, ARHGEF19, ARHGEF2, ARHGEF3, ARHGEF37, ARHGEF7, ARHGEF9, ARID1A, ARID1B, ARID2, ARID3B, ARID4B, ARID5A, ARIH1, ARIH2, ARK2N, ARL11, ARL13B,
ARL14EP, ARL14EPL, ARL15, ARL2BP, ARL5B, ARL6IP1, ARL6IP4, ARL6IP5, ARL8A, ARL8B, ARMC7, ARMC8, ARMC9, ARMCX4, ARMH1, ARMH3, ARMS2, ARPC1A, ARPC1B, ARPC2, ARPC3, ARPC4, ARPC4-TTLL3, ARPC5, ARPC5L,
ARPP19, ARRB1, ARRDC2, ARRDC3, ARSB, ARSG, ARSL, ARV1, ASAH1, ASAH2B, ASAP1, ASB1, ASB2, ASB3, ASB6, ASB8, ASCC1, ASCC2, ASF1B, ASH1L, ASH2L, ASIC1, ASMTL, ASPHD2, ASXL1,
ASXL2, ATAD1, ATAD2B, ATAD5, ATF1, ATF3, ATF6, ATF6B, ATF7-NPFF, ATF7IP, ATG101, ATG12, ATG14, ATG16L1, ATG16L2, ATG4C, ATG5, ATIC, ATL2, ATM, ATN1, ATOSA, ATP11A, ATP13A1, ATP13A3,
ATP13A4, ATP1A1, ATP2A3, ATP2B1, ATP2B4, ATP2C1, ATP5F1D, ATP5F1E, ATP5MC1, ATP5MC2, ATP5MC3, ATP5MG, ATP5MK, ATP5PF, ATP5PO, ATP6V0A1, ATP6V0A2, ATP6V0B, ATP6V0D1, ATP6V1D, ATP6V1E1, ATP6V1G2, ATP6V1G2-DDX39B, ATP7A, ATP9A,
ATP9B, ATPSCKMT, ATR, ATRIP, ATRN, ATXN1, ATXN1L, ATXN2, ATXN2L, ATXN7, ATXN7L1, AUH, AUNIP, AUP1, AURKA, AURKAIP1, AURKB, AUTS2, AVL9, AVPR2, AXDND1, AZI2, AZIN1, AZU1, B2M,
B3GALNT2, B3GALT4, B3GALT6, B3GAT3, B3GNT3, B3GNT7, B3GNT8, B4GALT4, B4GALT6, B4GALT7, B4GAT1, B9D2, BABAM2, BACH1, BAG1, BAG3, BAG4, BAG6, BAHCC1, BAK1, BANF1, BANK1, BAP18, BARHL1, BATF,
BATF2, BAX, BAZ1A, BAZ1B, BAZ2A, BAZ2B, BBC3, BBIP1, BBLN, BBS1, BBS10, BBS4, BBX, BCAR3, BCAS1, BCAS2, BCAS3, BCAS4, BCAT1, BCAT2, BCDIN3D, BCKDK, BCL10, BCL2, BCL2A1,
BCL2L1, BCL2L13, BCL2L15, BCL3, BCL6B, BCL7B, BCL9L, BCORL1, BCR, BCS1L, BECN1, BEND3, BEND6, BET1L, BFAR, BFSP2, BHLHA9, BHLHE40, BICRA, BIN1, BIN2, BIN3, BIRC2, BIRC3, BIRC6,
BIRC7, BIVM, BKGD, BLK, BLM, BLMH, BLNK, BLOC1S3, BLOC1S5, BLOC1S5-TXNDC5, BLOC1S6, BLTP3A, BLVRA, BLZF1, BMAL2, BMF, BMP2K, BMP7, BMS1, BNIP1, BNIP5, BOD1L1, BOLA1, BORCS5, BORCS7,
BORCS7-ASMT, BORCS8, BPHL, BPTF, BRCA1, BRCA2, BRD10, BRD2, BRD4, BRD7, BRF2, BRI3BP, BRIP1, BRIX1, BROX, BRPF3, BRSK1, BRWD1, BTBD1, BTBD19, BTBD2, BTF3, BTF3L4, BTG1, BTG2,
BTK, BTLA, BTN2A2, BUB1, BUD13, BUD31, BYSL, BZW1, C11orf24, C11orf68, C11orf71, C11orf98, C12orf42, C12orf43, C12orf56, C12orf57, C12orf76, C15orf40, C15orf62, C16orf95, C17orf75, C18orf21, C18orf32, C19orf25, C19orf33,
C19orf48P, C1GALT1C1, C1orf122, C1orf174, C1orf185, C1orf232, C1orf56, C1orf74, C1QBP, C1QL4, C1QTNF6, C1RL, C20orf204, C21orf91, C22orf46P, C2CD2L, C2CD3, C2CD4A, C2CD4D, C2CD5, C2orf42, C2orf68, C2orf92, C3AR1, C3orf18,
C3orf38, C3orf49, C3orf86P, C5orf34, C5orf47, C5orf52, C5orf63, C6orf120, C6orf47, C6orf52, C6orf89, C8G, C8orf44, C9orf72, CA13, CA4, CAAP1, CAB39, CAB39L, CABIN1, CABLES1, CABLES2, CABP1, CACNA1A, CACNA1D,
CACNA2D4, CACTIN, CADPS, CAGE1, CALCB, CALCOCO1, CALCOCO2, CALCRL, CALD1, CALHM6, CALM1, CALM2, CALM3, CALML4, CAMK1D, CAMK2D, CAMSAP1, CAMTA1, CAMTA2, CAND1, CAP1, CAPG, CAPN10, CAPN12, CAPN15,
CAPRIN1, CAPRIN2, CAPS2, CAPZA1, CAPZA2, CAPZB, CARD11, CARD19, CARD8, CARF, CARINH, CARMIL1, CARS1, CARS2, CASC3, CASKIN2, CASP1, CASP10, CASP3, CASP4, CASP6, CASP7, CASP8, CASP9, CASS4,
CASTOR3P, CATSPERG, CAVIN2, CAVIN3, CBFA2T2, CBFA2T3, CBFB, CBL, CBLL1, CBLN3, CBX2, CBX3, CBX4, CBX5, CBX6, CBX8, CCAR1, CCAR2, CCDC102A, CCDC102B, CCDC106, CCDC107, CCDC121, CCDC126, CCDC127,
CCDC137, CCDC14, CCDC152, CCDC163, CCDC18, CCDC182, CCDC194, CCDC24, CCDC28B, CCDC39, CCDC40, CCDC50, CCDC57, CCDC6, CCDC69, CCDC7, CCDC71, CCDC77, CCDC83, CCDC85B, CCDC86, CCDC88A, CCDC88B, CCDC88C, CCDC9,
CCDC97, CCKAR, CCL15, CCL17, CCL2, CCL22, CCL24, CCL25, CCL3, CCL3L1, CCL4, CCL4L1, CCL5, CCM2, CCNB1IP1, CCNB3, CCNC, CCND1, CCND2, CCND3, CCNDBP1, CCNG2, CCNH, CCNI, CCNK,
CCNL1, CCNT1, CCNT2, CCPG1, CCR1, CCR10, CCR4, CCR5, CCR7, CCR8, CCR9, CCRL2, CCT3, CCT4, CCT5, CCT6A, CCT7, CCZ1, CCZ1B, CD101, CD14, CD164, CD19, CD1C, CD1D,
CD200R1L, CD22, CD226, CD27, CD274, CD2BP2, CD33, CD34, CD36, CD37, CD38, CD3D, CD3G, CD4, CD40, CD44, CD48, CD53, CD55, CD58, CD68, CD69, CD70, CD72, CD74,
CD79A, CD80, CD83, CD86, CD93, CD96, CD99, CDC123, CDC25C, CDC34, CDC37L1, CDC42BPB, CDC42EP3, CDC42EP4, CDC42SE1, CDC42SE2, CDC50A, CDC73, CDCA2, CDCA5, CDCA7, CDCA7L, CDH17, CDH24, CDIP1,
CDIPT, CDK1, CDK11A, CDK11B, CDK12, CDK13, CDK17, CDK19, CDK20, CDK5RAP1, CDK6, CDK7, CDK9, CDKAL1, CDKL1, CDKL3, CDKL5, CDKN1A, CDKN2A, CDKN2AIP, CDNF, CDV3, CDYL, CEACAM21, CEBPE,
CEBPZ, CELF2, CENPL, CENPM, CENPP, CENPQ, CENPS, CENPU, CENPW, CEP120, CEP128, CEP135, CEP15, CEP170, CEP290, CEP43, CEP57, CEP85L, CEP95, CEP97, CERS5, CES1, CES2, CFAP161, CFAP20,
CFAP20DC, CFAP251, CFAP276, CFAP298, CFAP298-TCP10L, CFAP410, CFAP418, CFAP53, CFAP57, CFAP61, CFL1, CFLAR, CFP, CGAS, CGGBP1, CHAF1A, CHAMP1, CHCHD2, CHCHD4, CHCHD5, CHCT1, CHD1, CHD1L, CHD2, CHD8,
CHD9, CHEK2, CHFR, CHI3L2, CHIC1, CHIC2, CHLSN, CHMP2A, CHMP5, CHMP7, CHORDC1, CHPF, CHRAC1, CHRNA1, CHRNA6, CHST11, CHST2, CHST7, CHSY1, CIAO1, CIAO2A, CIAO2B, CIART, CIB2, CIDEB,
CIITA, CILK1, CIMIP1, CIP2A, CIRBP, CIROZ, CIRSR, CISD2, CISD3, CISH, CITED2, CIZ1, CKS2, CLASP1, CLASRP, CLCC1, CLCN2, CLCNKA, CLDN1, CLDN14, CLDN16, CLEC17A, CLEC2D, CLEC7A, CLECL1,
CLIC1, CLIC2, CLIC5, CLINT1, CLIP2, CLK3, CLLU1-AS1, CLN3, CLN5, CLN8, CLNK, CLNS1A, CLOCK, CLP1, CLPP, CLPTM1, CLPTM1L, CLTB, CLTC, CMC2, CMPK1, CMPK2, CMTM3, CMTM7, CMTR1,
CNBD2, CNBP, CNDP2, CNIH3, CNOT10, CNOT12, CNOT2, CNOT6, CNOT8, CNOT9, CNPY3, CNR1, CNR2, CNST, CNTNAP1, CNTRL, COA1, COA4, COA5, COA6, COASY, COG2, COG3, COG8, COIL,
COL16A1, COL19A1, COL1A1, COL20A1, COL4A2, COL9A2, COLGALT1, COMMD1, COMMD10, COMMD2, COMMD3, COMMD4, COMMD5, COMMD6, COMMD8, COMMD9, COMT, COP1, COPA, COPB2, COPE, COPS2, COPS4, COPS7A, COPS7B,
COPS8, COQ10A, COQ3, COQ4, COQ6, COQ8A, COQ8B, CORO1A, CORO1B, CORO1C, CORO7, COTL1, COX10, COX16, COX17, COX20, COX5A, COX5B, COX6A1, COX6B1, COX7A2, COX8A, COXFA4, CPA6, CPAP,
CPEB2, CPEB3, CPEB4, CPNE2, CPNE5, CPNE8, CPOX, CPPED1, CPSF1, CPSF2, CPSF3, CPSF4, CPSF7, CPTP, CPXM1, CR1, CR2, CRACR2A, CRADD, CRB2, CRCP, CREB1, CREB3, CREB3L4, CREB5,
CREBRF, CREBZF, CREM, CRK, CRKL, CRLF2, CRLS1, CRNKL1, CRTC3, CRYL1, CRYZ, CSAD, CSDE1, CSF1, CSF2RB, CSF3R, CSGALNACT2, CSK, CSKMT, CSNK1A1, CSNK1G1, CSNK1G2, CSRNP1, CSRNP2, CSTF1,
CSTF2, CSTF2T, CSTPP1, CTBP1, CTBP2, CTC1, CTCF, CTDNEP1, CTDP1, CTDSP1, CTDSP2, CTDSPL2, CTNNB1, CTNS, CTR9, CTRB1, CTSA, CTSB, CTSC, CTSH, CTSS, CTSZ, CTTN, CTTNBP2, CTTNBP2NL,
CTU1, CUEDC1, CUEDC2, CUL4A, CUL4B, CUL5, CUL7, CUTA, CWC15, CWC22, CWC25, CWC27, CWF19L1, CWF19L2, CX3CR1, CXCL16, CXCR3, CXCR4, CXXC1, CXXC4, CXXC5, CYB561, CYB561A3, CYB561D2, CYB5B,
CYBA, CYBB, CYBC1, CYBRD1, CYP20A1, CYP24A1, CYP2E1, CYP2R1, CYP46A1, CYP4V2, CYREN, CYRIB, CYS1, CYSLTR1, CYTH1, CYTH4, CYTIP, DAB1, DAGLA, DALRD3, DAO, DAP, DAPP1, DARS2, DAXX,
DAZAP2, DBF4, DBF4B, DBN1, DBNDD1, DBNDD2, DBNL, DBP, DCAF11, DCAF12, DCAF13, DCAF17, DCAF4, DCAF5, DCAF8, DCK, DCLRE1A, DCLRE1B, DCLRE1C, DCP1A, DCPH1, DCTD, DCTN5, DCUN1D1, DDAH2,
DDHD1, DDI2, DDIAS, DDIT4, DDOST, DDR2, DDX1, DDX18, DDX19A, DDX21, DDX23, DDX27, DDX39B, DDX3X, DDX46, DDX49, DDX5, DDX50, DDX51, DDX55, DDX56, DDX59, DDX6, DDX60, DDX60L,
DEAF1, DECR1, DEDD, DEF6, DEF8, DEGS1, DEK, DELE1, DENND2B, DENND2C, DENND2D, DENND3, DENND4A, DENND4B, DENND4C, DENR, DEPDC4, DEPDC5, DERL2, DESI1, DET1, DGAT1, DGAT2, DGCR2, DGCR6L,
DGCR8, DGKA, DGKD, DGKE, DGKG, DGKH, DGKZ, DGLUCY, DGUOK, DHFR2, DHRS13, DHRS4L2, DHRS7B, DHTKD1, DHX15, DHX16, DHX33, DHX36, DHX40, DHX8, DHX9, DIABLO, DIAPH1, DICER1, DIO1,
DIP2A, DIP2B, DIPK2A, DIRAS2, DIS3, DISC1, DIXDC1, DKKL1, DLAT, DLG2, DLG5, DLGAP4, DLL1, DLL3, DLL4, DLST, DLX1, DMAC2L, DMAP1, DMRTC2, DMTF1, DMWD, DMXL1, DMXL2, DNAAF1,
DNAAF10, DNAAF19, DNAAF3, DNAAF4, DNAAF5, DNAH14, DNAH2, DNAH7, DNAH8, DNAI7, DNAJA2, DNAJB12, DNAJB14, DNAJB2, DNAJB4, DNAJB6, DNAJB9, DNAJC11, DNAJC14, DNAJC18, DNAJC2, DNAJC24, DNAJC25, DNAJC25-GNG10, DNAJC4,
DNAJC7, DNASE1, DNASE1L3, DNLZ, DNM1, DNM2, DNMT3A, DNTTIP1, DNTTIP2, DOCK10, DOCK11, DOCK2, DOCK8, DOK1, DOK2, DOK3, DOK5, DOP1B, DOT1L, DPAGT1, DPEP1, DPF3, DPH7, DPM1, DPM3,
DPP6, DPP8, DPP9, DPY19L3, DPY19L4, DPYSL2, DQX1, DR1, DRAM1, DRAM2, DRAP1, DRG2, DSCAML1, DSCC1, DST, DSTYK, DTHD1, DTNA, DTNB, DTWD1, DTWD2, DTX3L, DUS1L, DUSP10, DUSP11,
DUSP16, DUSP2, DUSP22, DUSP28, DUSP5, DUSP6, DVL2, DXO, DYM, DYNC2H1, DYNC2I2, DYNLL1, DYNLRB2, DYNLT1, DYNLT2, DYNLT4, DYRK4, DZIP3, E2F4, E2F6, EAF1, EARS2, EBAG9, EBF1, EBI3,
EBNA1BP2, ECE1, ECE2, ECHDC1, ECT2, EDC4, EDDM13, EDDM3B, EDEM1, EDN1, EED, EEF1A1, EEF1AKMT4, EEF1AKMT4-ECE2, EEF1B2, EEF2K, EEFSEC, EEIG2, EFCAB11, EFCAB14, EFCAB5, EFCAB7, EFHB, EFHC1, EFHD2,
EFNA4, EFNA5, EFTUD2, EGLN2, EGLN3, EGR1, EGR2, EHBP1L1, EHD1, EHF, EHMT1, EIF1, EIF1AD, EIF1B, EIF2A, EIF2AK1, EIF2AK4, EIF2B1, EIF2B2, EIF2B3, EIF2B4, EIF2B5, EIF2D, EIF2S1, EIF2S3,
EIF3D, EIF3E, EIF3F, EIF3G, EIF3H, EIF3I, EIF3K, EIF4A1, EIF4A2, EIF4A3, EIF4E, EIF4E2, EIF4ENIF1, EIF4G1, EIF4G2, EIF4G3, EIF5A, EIF5B, EIF6, EIPR1, ELAC1, ELAC2, ELAPOR1, ELF1, ELF2,
ELF4, ELK3, ELK4, ELL, ELL3, ELMO1, ELMO2, ELN, ELOA, ELOA3DP, ELOB, ELOC, ELOF1, ELOVL2, ELOVL5, ELOVL6, ELP2, ELP3, EMB, EMC1, EMC3, EMC4, EMC7, EME1, EME2,
EMG1, EMILIN2, EML2, ENAM, ENC1, ENDOV, ENO1, ENO3, ENOPH1, ENPP2, ENPP3, ENTR1, EOLA1, EOLA2, EP300, EP400, EPB41, EPB41L2, EPC1, EPC2, EPCIP, EPDR1, EPG5, EPHA2, EPHB4,
EPN1, EPOP, EPOR, EPS15, EPSTI1, ERAL1, ERAP1, ERAP2, ERBB2, ERBIN, ERC1, ERC2, ERCC1, ERCC5, ERCC6L2, ERF, ERI2, ERICH3, ERICH6, ERLEC1, ERLIN2, ERMARD, ERMP1, ERN1, ERVK3-1,
ESF1, ESPL1, ESPN, ESR2, ESRP1, ESRP2, ESRRA, ESYT1, ESYT3, ETAA1, ETF1, ETFBKMT, ETFRF1, ETS2, ETV1, ETV3, ETV5, ETV6, ETV7, EVI2A, EVI2B, EVL, EXD3, EXOC1, EXOC2,
EXOC3, EXOC3L1, EXOC5, EXOC7, EXOSC3, EXOSC4, EXOSC6, EXOSC8, EXOSC9, EXT1, EXTL1, EXTL2, EYA3, EZH2, EZR, F12, F2R, F2RL3, F8, FAAH, FABP5, FAH, FAM107B, FAM110A, FAM111A,
FAM114A2, FAM117A, FAM120B, FAM133B, FAM13A, FAM161B, FAM167A, FAM168A, FAM168B, FAM174B, FAM174C, FAM187A, FAM193A, FAM204A, FAM20B, FAM218A, FAM227B, FAM228B, FAM234A, FAM32A, FAM3C, FAM43A, FAM47E, FAM50B, FAM53C,
FAM76B, FAM78A, FAM81A, FAN1, FANCA, FANCC, FANCD2, FANCD2OS, FANCI, FANCL, FAS, FASN, FASTKD1, FASTKD4, FASTKD5, FAXDC2, FBL, FBLN7, FBN1, FBRS, FBRSL1, FBXL12, FBXL17, FBXL19, FBXL4,
FBXL5, FBXL9P, FBXO10, FBXO11, FBXO17, FBXO22, FBXO24, FBXO28, FBXO3, FBXO31, FBXO34, FBXO36, FBXO38, FBXO41, FBXO42, FBXO5, FBXO6, FBXO9, FBXW11, FBXW2, FBXW4, FBXW5, FBXW7, FBXW8, FCAMR,
FCER2, FCF1, FCGR2A, FCGRT, FCHO1, FCHSD2, FCMR, FCRL2, FCRL4, FCRL5, FCRLA, FCRLB, FCSK, FDXR, FEM1B, FERMT3, FEZF2, FFAR2, FGD2, FGF9, FGGY, FHIP1A, FHIT, FHL3, FIBP,
FICD, FIMP1, FIRRM, FIS1, FITM2, FIZ1, FKBP10, FKBP14, FKBP15, FKBP1A, FKBP2, FLI1, FLOT1, FMC1, FMNL1, FMNL3, FMR1, FNBP1L, FNDC11, FNDC3A, FNDC3B, FNDC8, FNTA, FNTB, FOCAD,
FOXA1, FOXA3, FOXH1, FOXJ3, FOXK1, FOXK2, FOXN2, FOXN3, FOXO3, FOXP4, FOXRED1, FRA10AC1, FRAT1, FRAT2, FRG1, FRMD4A, FRMD4B, FRRS1, FRS3, FRYL, FSAF1, FSCN1, FSD1L, FSD2, FSIP1,
FTH1, FTL, FUBP3, FUCA1, FUCA2, FUNDC2, FUOM, FUT7, FUT8, FXYD2, FXYD5, FYB1, FYCO1, FYN, FYRD1, FYTTD1, FZD1, FZD7, G0S2, G2E3, G6PC3, G6PD, GAB2, GABPA, GABPB1,
GABPB2, GAD1, GADD45B, GALC, GALE, GALK2, GALM, GALNT3, GALNT4, GALNT5, GALNT6, GALNT7, GALR2, GANAB, GANC, GAPVD1, GAR1, GARNL3, GARS1, GAS2, GAS2L1, GAS7, GATAD1, GATAD2B, GATB,
GATC, GBA1, GBA2, GBP3, GBP4, GBP5, GCA, GCC2, GCH1, GCLC, GCLM, GCN1, GCNT1, GCSAM, GDAP1, GDAP2, GDF15, GDF9, GDI2, GDPD1, GEMIN6, GEMIN7, GEMIN8, GEN1, GFER,
GFI1, GFI1B, GFM1, GFM2, GFOD2, GGA1, GGA3, GGNBP2, GGPS1, GHITM, GHRL, GID8, GIMAP1, GIMAP1-GIMAP5, GIMAP2, GIMAP5, GIMAP6, GIN1, GINM1, GINS1, GINS3, GIPC2, GKAP1, GLCCI1, GLDC,
GLG1, GLI1, GLI4, GLIPR1L2, GLIS1, GLRX, GLRX5, GLS, GLUD1, GLUL, GLYCTK, GM2A, GMEB2, GMFB, GMFG, GMPR, GMPR2, GMPS, GNA13, GNAI2, GNAI3, GNAS, GNAT2, GNAZ, GNB1L,
GNB2, GNB4, GNG2, GNG5, GNGT2, GNL1, GNL3, GNL3L, GNPAT, GNPTG, GOLGA3, GOLGA8B, GOLM2, GOLPH3, GOLT1B, GON7, GORASP1, GOSR1, GOSR2, GOT1, GOT2, GP1BA, GP1BB, GP6, GPAA1,
GPALPP1, GPAM, GPANK1, GPATCH2L, GPATCH4, GPBAR1, GPBP1, GPBP1L1, GPCPD1, GPD2, GPKOW, GPN1, GPN2, GPN3, GPNMB, GPR107, GPR132, GPR137, GPR141, GPR157, GPR158, GPR160, GPR17, GPR171, GPR174,
GPR18, GPR183, GPR3, GPR33, GPR34, GPR55, GPR82, GPR84, GPR85, GPR88, GPRC5B, GPRIN1, GPSM3, GPX1, GPX4, GRAMD1B, GRAMD1C, GRAMD2B, GRAP2, GRB2, GRHL2, GRHL3, GRIPAP1, GRK3, GRK5,
GRK6, GRPEL2, GRWD1, GSAP, GSDMB, GSDMD, GSDME, GSE1, GSK3B, GSN, GSPT1, GSPT2, GSR, GSTCD, GSTK1, GSTM2, GSTM4, GSTO1, GSTO2, GSTP1, GTF2A1, GTF2A2, GTF2B, GTF2E2, GTF2F1,
GTF2H1, GTF2H3, GTF2H4, GTF2I, GTF3A, GTF3C3, GTF3C5, GTPBP10, GTPBP3, GTSE1, GTSF1, GTSF1L, GUCD1, GUK1, GVQW3, GYG1, GYPB, GYPC, GYS1, GZF1, H1-0, H1-10, H1-2, H1-3, H1-4,
H1-5, H2AC11, H2AC12, H2AC20, H2AC21, H2AC25, H2AC7, H2BC11, H2BC12, H2BC13, H2BC15, H2BC17, H2BC21, H2BC26, H2BC4, H2BC5, H2BC9, H3-3A, H3C1, H4C1, H6PD, HABP4, HADHA, HAO1, HAPSTR1,
HARS1, HARS2, HAT1, HAUS8, HAVCR2, HAX1, HBB, HBS1L, HCAR1, HCFC1R1, HCK, HCLS1, HDAC4, HDAC5, HDAC6, HDAC7, HDDC2, HDDC3, HDGF, HDHD2, HEATR1, HEATR5A, HEATR6, HEBP2, HECTD1,
HECTD2, HECTD3, HECW2, HELB, HELLS, HELQ, HELZ2, HEMGN, HEMK1, HENMT1, HERC1, HERC3, HERC4, HERC5, HERPUD1, HERPUD2, HES1, HES4, HEXA, HEXB, HEXIM1, HEY1, HEY2, HFE, HHAT,
HHEX, HHLA2, HIBCH, HIC1, HIF1AN, HIGD2B, HIKESHI, HILPDA, HINT1, HINT3, HIPK1, HIPK3, HIRA, HIVEP1, HIVEP3, HLA-DMA, HLA-DMB, HLA-DPA1, HLA-DRB5, HMBOX1, HMG20A, HMGA1, HMGB1, HMGN1, HMGN2,
HMGN4, HMGXB3, HMOX2, HMSD, HMX3, HNF1B, HNMT, HNRNPA1, HNRNPA2B1, HNRNPC, HNRNPD, HNRNPDL, HNRNPF, HNRNPK, HNRNPR, HNRNPUL1, HNRNPUL2, HNRNPUL2-BSCL2, HOMER1, HOMER2, HOOK2, HOXB4, HOXB9, HOXC4, HOXC6,
HOXD12, HPCAL1, HPF1, HPN, HPS5, HRAS, HRC, HROB, HSBP1L1, HSCB, HSD17B11, HSD3B7, HSDL1, HSF2BP, HSH2D, HSP90B1, HSPA1A, HSPA1B, HSPA4, HSPA4L, HSPA6, HSPA8, HSPBP1, HSPD1, HSPE1,
HSPE1-MOB4, HSPH1, HTATSF1, HTR5A, HTT, HUS1, HYCC2, HYPK, IBA57, ICAM1, ICAM2, ICAM3, ICAM5, ICE2, IDH1, IDH3A, IDH3B, IDNK, IDO1, IDS, IER2, IER3, IER5, IFI16, IFI27L1,
IFI35, IFI44L, IFI6, IFIH1, IFIT1, IFIT3, IFIT5, IFITM1, IFITM2, IFITM3, IFNAR1, IFNGR1, IFNGR2, IFNLR1, IFRD1, IFT38, IFT56, IFT74, IGBP1, IGF1, IGF1R, IGF2BP3, IGFBP5, IGFLR1, IGHMBP2,
IGLV3-12, IGLV3-21, IGLV6-57, IGSF3, IK, IKBKB, IKBKE, IKBKG, IKZF1, IKZF2, IKZF3, IL12B, IL12RB1, IL15, IL16, IL17RD, IL18BP, IL18R1, IL18RAP, IL1R1, IL21R, IL23A, IL23R, IL27, IL2RB,
IL2RG, IL40, IL4I1, IL5, IL5RA, IL6R, IL6ST, IL7, IL7R, ILF2, IMPA1, INAFM1, INAVA, INCA1, INCENP, INF2, ING1, ING4, INKA2, INO80, INO80B, INO80B-WBP1, INO80C, INPP4A, INPP4B,
INPP5D, INPP5F, INPPL1, INSIG1, INSR, INSRR, INTS1, INTS10, INTS12, INTS14, INTS15, INTS2, INTS4, INTS5, INTS8, INTS9, INTU, IPCEF1, IPO11, IPO4, IPO8, IPPK, IQCK, IQCN, IQGAP2,
IRAG2, IRAK4, IREB2, IRF2, IRF2BP1, IRF2BP2, IRF2BPL, IRF4, IRF5, IRF7, IRF8, IRF9, ISG15, ISG20, ISG20L2, ISLR2, IST1, ISX, ISY1, ITGA2, ITGA2B, ITGA4, ITGAL, ITGAM, ITGAV,
ITGAX, ITGB1, ITGB1BP1, ITGB2, ITGB3BP, ITGB7, ITK, ITM2C, ITPA, ITPK1, ITPKA, ITPKB, ITPR1, ITPR2, ITPRIP, ITSN2, IVD, IVL, IVNS1ABP, IWS1, IZUMO4, JADE1, JADE2, JAK2, JAK3,
JAML, JARID2, JCHAIN, JDP2, JMJD1C, JMJD4, JMY, JOSD1, JOSD2, JUN, JUNB, JUND, KANK2, KANSL1, KANSL3, KAT2B, KAT5, KAT6A, KAT6B, KAT7, KATNB1, KAZALD1, KBTBD2, KBTBD4, KCMF1,
KCNA2, KCNAB2, KCND2, KCND3, KCNH1, KCNH4, KCNH8, KCNJ15, KCNJ2, KCNK1, KCNK10, KCNK15, KCNN3, KCNN4, KCNQ5, KCTD1, KCTD10, KCTD15, KCTD18, KCTD19, KCTD20, KCTD3, KCTD5, KCTD9, KDELR1,
KDM1A, KDM2A, KDM2B, KDM3A, KDM3B, KDM4B, KDM4C, KDM4D, KDM5A, KDM6B, KDM7A, KDSR, KEAP1, KHDC1, KHDC4, KHNYN, KIAA0232, KIAA0586, KIAA0753, KIAA0825, KIAA0930, KIAA1143, KIAA1217, KIAA1586, KIAA1958,
KIF11, KIF13A, KIF13B, KIF15, KIF18A, KIF18B, KIF1B, KIF20B, KIF21A, KIF21B, KIF22, KIF23, KIF26B, KIF2A, KIF3B, KIF9, KIFBP, KIR3DX1, KLC1, KLC2, KLF10, KLF13, KLF16, KLF7, KLHDC4,
KLHDC9, KLHL12, KLHL18, KLHL20, KLHL22, KLHL27, KLHL28, KLHL38, KLHL42, KLHL5, KLHL6, KLHL9, KLK1, KLK10, KLLN, KLRD1, KLRG1, KLRK1, KMT2A, KMT2C, KMT2D, KMT2E, KMT5A, KNL1, KNOP1,
KPNA1, KPTN, KRAS, KRCC1, KRI1, KRIT1, KRR1, KRT10, KRT10-AS1, KRT7, KRT8, KRTCAP2, KSR1, KTI12, KYAT1, LACTB2, LAGE3, LAIR1, LAMA2, LAMA3, LAMC1, LAMP1, LAMTOR2, LAMTOR3, LAMTOR4,
LAMTOR5, LANCL2, LAPTM4B, LAPTM5, LARGE1, LARP1, LARP4, LARP4B, LARS2, LAS1L, LASP1, LATS1, LAX1, LBHD1, LCK, LCMT2, LCN12, LCP1, LCP2, LDAH, LDB1, LDHB, LDLR, LDLRAD4, LDLRAP1,
LEKR1, LENG8, LEPROTL1, LETMD1, LGALS1, LHFPL1, LHFPL2, LIG3, LIG4, LILRA1, LILRA2, LILRA4, LILRB1, LILRB4, LIMD1, LIMD2, LIME1, LIMK1, LIMK2, LIMS1, LIMS2, LIN54, LIN9, LINC02898, LINC03040,
LINS1, LIPA, LIPH, LIPT1, LLGL2, LLPH, LMAN2, LMBR1, LMNA, LMNB1, LMO2, LNPEP, LNX1, LOC102724159, LOC112694756, LONP2, LONRF1, LOXL1, LOXL3, LPAR2, LPAR5, LPCAT1, LPCAT3, LPCAT4, LPIN2,
LPIN3, LPXN, LRBA, LRCH1, LRCH3, LRG1, LRIG1, LRIG3, LRMDA, LRP10, LRP2BP, LRP3, LRP6, LRR1, LRRC27, LRRC32, LRRC34, LRRC36, LRRC37A3, LRRC3C, LRRC40, LRRC42, LRRC43, LRRC46, LRRC47,
LRRC4B, LRRC56, LRRC59, LRRC69, LRRC70, LRRC74B, LRRC8A, LRRC8B, LRRC8D, LRRCC1, LRRFIP1, LRRFIP2, LRRK2, LRSAM1, LRWD1, LSG1, LSM1, LSM14A, LSM14B, LSM4, LSM5, LSM8, LSP1, LSR, LST1,
LTA, LTAP1, LTB, LTB4R, LTBP3, LTN1, LTV1, LUC7L2, LUC7L3, LXN, LY86, LY9, LY96, LYL1, LYN, LYPLA2, LYRM2, LYRM4, LYSET, LYSMD1, LYST, LYVE1, LZIC, LZTFL1, LZTR1,
M1AP, M6PR, MACC1, MACF1, MAD2L1, MAD2L1BP, MADCAM1, MADD, MAF1, MAGED1, MAGEF1, MAGEH1, MAGOH, MAIP1, MAK, MAK16, MALT1, MAML1, MAML2, MAML3, MAN1A2, MAN2A1, MAN2A2, MAN2C1, MANBAL,
MANSC1, MAP1B, MAP1LC3B, MAP1LC3B2, MAP1S, MAP2K1, MAP2K2, MAP2K3, MAP3K2, MAP3K20, MAP3K21, MAP3K3, MAP3K5, MAP3K7, MAP3K8, MAP3K9, MAP4, MAP4K1, MAP4K2, MAP4K4, MAPDA, MAPK1, MAPK10, MAPK14, MAPK1IP1L,
MAPK3, MAPK6, MAPK8IP3, MAPK9, MAPKAP1, MAPKAPK3, MAPRE2, MARCHF5, MARCHF7, MARCHF8, MARF1, MARK2, MARK3, MARK4, MARS1, MASTL, MAT2A, MATCAP1, MATR3, MAX, MAZ, MBD2, MBD3L1, MBD5, MBD6,
MBNL1, MBOAT1, MBOAT7, MBP, MBTD1, MBTPS2, MCAM, MCAT, MCCC2, MCEE, MCEMP1, MCFD2, MCL1, MCM10, MCM3, MCM3AP, MCM4, MCM5, MCM7, MCM8, MCMBP, MCOLN1, MCPH1, MCRS1, MCTP1,
MCTP2, MCTS1, MCUB, MDC1, MDH1, MDH2, MDM2, MDM4, MDN1, MDS2, ME1, ME2, MED10, MED13, MED14, MED15, MED18, MED20, MED23, MED26, MED27, MED4, MED6, MED7, MEF2A,
MEF2B, MEF2C, MEF2D, MEI1, MEIS2, MEMO1, MEPCE, METAP1, METRNL, METTL15, METTL18, METTL21A, METTL23, METTL25, METTL25B, METTL26, METTL27, METTL2A, METTL2B, METTL3, METTL5, METTL6, METTL8, METTL9, MEX3B,
MFAP3, MFF, MFNG, MFSD11, MFSD8, MGAT1, MGAT2, MGAT3, MGAT4B, MGAT5, MGAT5B, MGLL, MGRN1, MIA2, MIA3, MIB1, MICAL1, MICAL2, MICAL3, MIDEAS, MIDN, MIEF1, MIER1, MIF4GD, MILR1,
MINDY2, MINDY3, MIPEP, MIS12, MIS18BP1, MISFA, MITD1, MIX23, MKKS, MKLN1, MKRN1, MKRN2, MKRN2OS, MKRN3, MLEC, MLKL, MLLT1, MLLT6, MLST8, MLX, MMACHC, MMADHC, MMP9, MMRN1, MMUT,
MNAT1, MNT, MOAP1, MOB1A, MOB3A, MOB4, MOCS3, MON1B, MON2, MORC3, MORF4L2, MORN1, MORN3, MOV10, MPEG1, MPG, MPHOSPH10, MPHOSPH9, MPLKIP, MPND, MPO, MPP7, MPPE1, MPRIP, MPZL3,
MRC2, MREG, MRFAP1, MRFAP1L1, MRM1, MRM2, MROH1, MROH5, MROH6, MRPL1, MRPL10, MRPL16, MRPL17, MRPL20, MRPL21, MRPL24, MRPL27, MRPL28, MRPL3, MRPL30, MRPL35, MRPL39, MRPL40, MRPL44, MRPL52,
MRPL53, MRPL54, MRPL55, MRPL58, MRPS10, MRPS12, MRPS14, MRPS15, MRPS18A, MRPS18B, MRPS18C, MRPS21, MRPS23, MRPS25, MRPS31, MRPS33, MRPS34, MRTFA, MRTO4, MS4A1, MS4A14, MS4A6A, MS4A7, MSANTD2, MSC
